Gene list: Mucocutaneous Lymph Node Syndrome
Species: Homo sapiens
Database: Harmonizome dataset dbGAP Gene-Trait Associations
Description: A lymphadenitis characterized by swelling of cervical lymph nodes in infants and young children and inflammation of medium-sized blood vessels located_in body, has_symptom fever, has_symptom congestion of ocular conjunctivae, has_symptom reddening of lips, has_symptom reddening of oral cavity, has_symptom protuberance of tongue papillae and has_symptom edema of extremities. (Human Disease Ontology, DOID_13378)
Set type: trait
Association: gene-trait associations curated from genetic association studies
Measurement: genetic association by data aggregation from genome-wide association and other genetic association studies

Genes (12):
- COQ8B (coenzyme Q8B)
- ITPKC (inositol-trisphosphate 3-kinase C)
- FCGR2A (Fc gamma receptor IIa)
- MIA (MIA SH3 domain containing)
- CENPU (centromere protein U)
- TECRL (trans-2,3-enoyl-CoA reductase like)
- MED30 (mediator complex subunit 30)
- NAALADL2 (N-acetylated alpha-linked acidic dipeptidase like 2)
- PELI1 (pellino E3 ubiquitin protein ligase 1)
- ZFHX3 (zinc finger homeobox 3)
- BTBD1 (BTB domain containing 1)
- PPM1L (protein phosphatase, Mg2+/Mn2+ dependent 1L)
